Organism: Homo sapiens
Source: Enrichr library COVID-19 Related Gene Sets 2021
Set type: gene sets from coronavirus studies: infection signatures, host interactors and screen hits
Resource: https://maayanlab.cloud/covid19/

Genes (463):
RNLS, GMPR2, SLC39A1, CD68, FBXO42, RHOB, SOBP, MID1IP1, ZFX, ZNF10, ZNF347, TUBB3, POLR2D, CLTB, CABLES2, SGCB, CNR2, NFKBIE, VPS41, PDE4B, CCDC117, PRCP, NAF1, ENOPH1, CAMSAP2,
SKIL, GAS1, RPS6KA5, USP10, LZIC, BNIPL, HK2, LIPN, RND1, PKIB, FSD2, MCFD2, ZSCAN25, ABLIM2, SH2B3, ZCCHC2, MYSM1, AQP9, SP6, KLHL18, ADAM19, ALDH3A2, SHISA8, CASS4, MYO5B,
HGS, MYLIP, HDAC9, TAS1R3, GRAMD4, SNX27, PRKCD, TREX1, ABHD5, GOLGA5, DUSP1, GTF2F2, ERP29, ZNF175, SIRT7, UHRF2, PPM1H, CTNS, IL6R, TRANK1, NAGK, GPR180, PDGFB, MARS2, RC3H1,
PWWP2A, TIFA, THOC5, DNASE2B, MFHAS1, OPN3, IRF8, TBC1D14, ZSCAN9, MSC, KLF15, HES1, JUN, VPREB3, CRB3, GRB2, PCDHGA7, HOXB6, ULK3, JPH3, FAM222A, CELF3, ZBTB9, YWHAH, MRC2,
GNPDA1, ICA1, ZNF780A, RNF38, SIGLEC1, KCTD21, ARL10, DGKG, HEXIM2, MDM2, DTWD2, ZNF619, HOMER3, CDC45, TMEM164, PPP2R5E, SYNGR2, ARL1, TLR2, LYN, TRIM33, PSRC1, JDP2, TTC7A, TAF15,
TET3, KIAA0319, PPP1R9B, MBD1, RNF41, SDC2, CGREF1, CSRNP1, HSPH1, PCBD1, SLC39A6, CCDC88A, GPD2, FAM43A, NFKBID, TMEM132B, NUAK2, DCN, LYSMD3, ATP6V0A2, AGRN, NDUFAF6, NUDT9, CD74, CLTA,
ARMC2, FNIP1, TOR1B, SAP130, GAB2, ALAS1, CXCR5, PEA15, EYA3, SLFN11, LPGAT1, EIF4ENIF1, RIPK2, FPR3, QSOX2, CLCN5, XPNPEP3, RRM2B, BBS2, ATF7IP2, ABCD2, CDKL5, TLE3, ELFN2, PAWR,
MTCH1, LUZP1, EBI3, IKBIP, ZNF814, SAYSD1, LSM11, FBXW11, REL, ELOVL5, NAV1, ATF3, AK5, TCP11L1, LAT2, HIPK3, SLC5A3, SCRN3, MAPK6, YRDC, RPS6KA4, DENND4A, ZNF429, FAM53C, RAB6A,
OSGIN1, DDIT4, KLHL9, XKRX, PLD1, CXCR4, PLA2G4B, USP46, PIGL, MEF2D, FCER1A, ECD, CRK, TLR3, CCNG2, BCL11A, MAP3K14, HOXC4, ZBTB42, NR3C1, PAK1, FOS, PUS3, PEX12, OLA1,
SEC14L1, ZC2HC1C, SH2B2, SLC25A19, SH3BP5, ADORA3, DOCK7, GXYLT1, RPRD1A, TRMT61A, LRBA, TTYH2, ZNF426, DOT1L, FAM110C, SYK, ZNF345, NDST1, TREM2, PRICKLE1, RP2, VPREB1, MAP3K2, LRRC49, MBD2,
GPR15, IRF5, KCTD11, PMM2, PDSS1, PER1, RIMS3, CLASP2, SLC25A44, ZMAT1, ZNF711, SOCS1, EVC2, FAM13A, RNF150, XIAP, EGLN1, PRLR, PLEKHA2, FBXL20, TBL1X, SCAMP2, LSM14B, CANT1, SLC31A1,
HCLS1, KIAA0513, AMMECR1L, MET, KLHL15, ZC3H11A, UPB1, GDF15, PLTP, HIC2, CCSER1, PYGO2, VPS37B, MPZL3, NFKBIZ, UMPS, SUV39H2, NIPA2, MAP3K6, ZSWIM4, KLHL36, FGF9, LDLRAD3, IL10RA, ZNF709,
CHUK, SLC15A3, EAF1, GTPBP2, NAPSA, SLC38A7, CMTM1, ERLIN2, DEPDC7, S100A1, ADARB1, SCIMP, BANP, RBM22, KDM4B, YIPF6, NDE1, CCNH, HBEGF, RCSD1, HOXB7, TSC22D3, BLTP3B, TFEB, FBXO22,
C1RL, DDX11, GABRA5, C1QB, CDK19, MTMR9, NFE2L2, PIKFYVE, ATP7A, FADS2, LENG9, LHFPL2, WDFY4, ZNF813, BAIAP3, LTBR, SESTD1, MORC3, SNN, ACSS2, ANGPTL1, GPHRA, BHLHE41, HSPA4, PLCG2,
FAN1, GATM, MKLN1, ZBTB24, TEP1, ITPRIPL2, IFT57, ZSWIM6, TCL1A, ZFP37, RNF26, MAP3K11, ARHGAP39, PRKAG2, KATNBL1, SMAGP, OTOS, CCNE1, SACS, RYR1, RUSC2, RAB3A, CCNB1IP1, PRPF39, DCAF13,
CHST11, OPHN1, TAGAP, DFFB, SNX20, GPR135, TRIM5, TM7SF3, RTN3, RNF19B, CTSZ, OMG, STARD9, RHBDF1, VPS37A, DNAJB6, ZDHHC21, IL13RA1, TBL2, NXPH3, KCTD5, ETV6, FAM193A, WIF1, TUFT1,
IRAK1, SYNGR1, ZCCHC8, PLN, SLC7A6, GOLPH3L, DSE, SIGLEC6, NCKAP1L, QKI, HERPUD1, HSPA8, KCNIP3, PARD6A, SYT11, UBP1, GAS2L3, SDK2, ZMIZ1, IL1RAP, NEURL4, ZNF253, MBNL2, TNFAIP2, MSL2,
ZFP36L2, ZNF396, PRPF38A, PADI2, KIF13A, TXNIP, ETS2, TMCC1, NFKBIA, CXXC5, PHAX, CPPED1, FAM131A, AMACR, ECE1, PCBD2, BCAR3, SMS, IRAK4, DLGAP1, ZNF16, LRIF1, CD86, DNAH1, RYBP,
IGDCC3, DNAJB1, TUSC1, MED20, MCTP2, RBM47, HSPA1A, KBTBD8, BCL10, PLEKHM1, PDE1B, APH1A, RNASE2

Gene list: Top 500 down genes for SARS-CoV-2 infection in Rhesus macaques at Group 2 dose in PBMCs at 14 DPI from GSE156701
Study: GSE156701
